# spinal cord association neuron differentiation (GO:0021527)

Organism: Rattus norvegicus
Source: miEAA, GO Annotations indirect mature

microRNAs (2):
rno-miR-1-3p, rno-miR-206-3p
